Organism: Homo sapiens
Source: ChEA3 tissue library, muscle
Content: genes co-expressed with the factor in samples of this tissue

Co-expressed genes (300):
HOXC13, HOXC11, LSP1, ALPL, DEPDC7, RAPSN, MYOD1, FERMT3, CDH15, CD82, CHRNA1, DUSP4, TMT1B, TMEM108, LYPD6B, KCNH1, SLC31A2, TGFBRAP1, HOXC6, CPPED1, VAMP5, PPP1R14B, MTSS2, NRXN2, CAVIN2,
CATSPER1, ZNF668, KRT8P14, CUZD1, HOXC12, PLEKHA6, TTC9, PRR16, RGMB, TMEFF2, OXSR1, DBH, BCL2L1, DOK7, CAV1, BCAR3, ALDH1A1, VAX2, CXXC5, RUNX2, WDR5, ALOX15B, DNAJB4, TNFSF4, PPME1,
PORCN, FADS3, LDLRAD3, C6orf15, PLIN3, MYBL1, AC010878.3, HOXB2, IER5, HOXC4, STYK1, DOK3, DLL1, CDH4, GGT5, PTGER2, HOXC5, HHAT, CDK5R1, OR10A6, AK5, CDC42EP3, SAMD5, ASB5, B3GALT2,
RP1-302G2.5, CHST15, BCKDK, NOG, KLF5, CHRNB1, EMB, SPACA3, LCE3A, HEYL, SARDH, FTLP15, FTSJ1, GPR153, LRRC17, BGLAP, SLX9, VAMP8, MUSK, COMMD5, MPP4, ADARB1, PGF, ATOH8, SEMA7A,
IFITM10, CDH13, HOXB7, CPSF4, DAAM2, SIK1, AC008522.1, DERA, ALDH3B1, DMBT1, TBC1D2, HOXA11, STC2, THSD1, P2RX6, STEAP3, HERPUD1, PLAU, TGFBR2, STARD13, MYEOV, AC009237.17, AC009238.7, ANTXR1, EPS8,
EIF2B1, CTD-2195M15.1, DPP9, BICD2, SYT6, STX4, CH507-42P11.8, SLC44A2, RP11-564D11.3, UTS2R, DLX3, HTRA3, HOXC8, STRADB, PON2, HOXC10, PFDN6, HPCAL1, NSUN2, SNTB1, FMNL1, PDAP1, TRBV12-4, RAD23B, LZTS1,
SIX1, KCNJ6, OLFML3, CDV3, ERFE, NNMT, PKNOX2, HES6, CCND3, PARP3, PNPLA3, RP11-834C11.12, TWNK, TERT, OR7C1, IL21R, GNAT1, KRT80, ABCF2, HEXIM1, FAM24B, MICAL1, IFFO1, PKM, NPTX2,
FAM218A, UBALD2, ELOVL3, TMEM169, RP11-295K3.1, C1orf216, PXN, ADPRH, ADRA2C, MLPH, PPM1F, PHC2, COPS7A, CDKN2D, ELAVL2, ASS1, MYOG, ITGA7, TNIP1, ABLIM3, RRS1, ZIC1, PLCB4, SMIM3, SPATS2L,
POLD2, HMGB3P7, IGFBPL1, CABP7, C1GALT1, MPRIP, LIMS4, KRTAP1-5, CCM2, TSC22D3, PTPN12, RTL10, LMO7, TFDP1, NLRP10, TTC24, ACTBP1, MSI2, LCE3D, KPRP, PSMC3, SH2B3, ZHX3, SLC6A6, MYCL,
ATP6V1B2, CEACAM16, SGTA, SGCA, EN1, CST6, RTF2, BOP1, RP1-186E20.1, GRPEL1, RP11-446H18.1, GIPC2, HOXC9, ARHGAP22, CCDC54, INO80B-WBP1, REXO4, FAM3C2P, AQP3, SIRT2, TRIM16, OR10A3, ADGRA1, RASA3, VCF1,
BYSL, HSD3B7, THOP1, RAPGEF1, STK32C, SBDS, IRX3, MGLL, C10orf55, HOXB6, CHMP7, CCND1, SORT1, EBF3, JPT1, SSR4P1, PLCB3, JAGN1, TRIM60P18, YBX1P5, DDX27, INPP5K, SOX8, S100A5, RTN4,
ITGA10, MT1E, MAT2A, ARHGEF2, PURB, RP11-403F21.4, NME1-NME2, PDGFC, EIPR1, SLC4A11, SEMA6B, PITX3, ALDH1B1, PCDHB12, CHIT1, PSMD8, KIF13B, PTGER4, ABHD14B, PDLIM4, BUD23, ERRFI1, AGPAT5, CORO7, MRAS

Transcription factor: SIX2 (SIX homeobox 2)
